Organism: Homo sapiens
Source: Enrichr library DisGeNET
Set type: genes associated with a disease
Resource: https://www.disgenet.org

Genes (192):
AAAS, ABCB6, ABHD12, ACO2, ACY1, ADSL, AFG3L2, AKR1C4, ALG3, ANO10, AP2B1, AP4E1, AP4M1, APP, APTX, ARHGEF2, ATAD3A, ATM, ATP13A2, ATP6AP2, ATP8A2, ATXN1, ATXN10, ATXN2, ATXN3,
ATXN8, ATXN8OS, BCAP31, BCS1L, BEAN1, C4BPA, CACNA1A, CACNA1G, CARD14, CASP3, CAST, CCDC88A, CDR1, CDR2, CKAP2L, CLN8, CLPB, CNTN4, COG5, COG8, COL18A1, COL4A1, COQ2, COQ8A, COQ9,
CSTB, CTNNBL1, CTSD, CTSF, CYP27A1, DNAJC3, DNMT1, EEF2, ELOVL5, ERCC3, ERCC6, EXOSC3, FA2H, FARS2, FGF12, FKRP, FMR1, FOXRED1, FRRS1L, GABRA3, GBA2, GRID2, GRM1, GRN, HEPACAM,
HSPA5, HTT, KCNC3, KCND3, KCNJ10, KIF1A, L2HGDH, LIPT1, LOC101060399, LY6E, MAG, MAN2B1, MARS2, MCOLN1, MDH2, MFF, MFSD8, MIR202, MME, MRE11, MVK, MYH3, NDUFA1, NDUFA11, NDUFAF1,
NDUFAF2, NDUFAF3, NDUFAF4, NDUFAF5, NDUFB3, NDUFB9, NDUFS1, NDUFS2, NDUFS3, NDUFS4, NDUFS6, NDUFV1, NDUFV2, NOP56, NPC1, NPC2, NUBPL, OPA1, OPA3, PCLO, PCNA, PDYN, PEX10, PEX2, PIK3R5,
PLA2G6, PLK4, PNKP, PNPLA6, POLG, POLR3A, POLR3B, PPP2R2B, PRDX2, PRKCG, PRNP, PTRH2, RARS2, RNASEH1, RNASEH2A, RNF216, RUNX1T1, SAMD9L, SCARB2, SCYL1, SEPSECS, SERAC1, SLC2A4RG, SLC33A1, SLC39A8,
SLC9A6, SNX14, SOX3, SPART, SPG7, SPTAN1, SPTBN2, SRY, STT3A, STT3B, STUB1, SUMF1, SYNE1, SYT14, TBC1D20, TBCD, TBCE, TBP, TGM6, TIMMDC1, TMEM126B, TMEM240, TPP1, TRPC3, TTBK2,
TTC19, TWNK, TXN2, UBA1, UBA5, UBE2I, UCHL1, VLDLR, VPS11, VPS53, VWA3B, WDR45, WDR81, WWOX, ZIC1, ZNF335, ZNHIT3

Gene set: Cerebellar degeneration
